poly-purine tract binding
Homo sapiens, Harmonizome dataset GO Molecular Function Annotations 2015

Interacting selectively and non-covalently with any stretch of purines (adenine or guanine) in an RNA molecule. (Gene Ontology, GO_0070717)

Link: http://amigo.geneontology.org/amigo/term/GO:0070717
Set type: molecular function

Genes (15):
ATXN1, DDX1, DDX3X, EIF4A3, KHDRBS1, KHDRBS2, PABPC1, PABPC3, PABPC4, PATL1, PNPT1, RBPMS, SYNCRIP, TIA1, ZC3H14
